Coma
Homo sapiens, Rat Genome Database disease ontology annotations

A profound state of unconsciousness associated with depressed cerebral activity from which the individual cannot be aroused. Coma generally occurs when there is dysfunction or injury involving both cerebral hemispheres or the brain stem RETICULAR FORMATION.

Identifier: DOID:9006462
Synonyms: comas; comatose
Parent terms: is a Unconsciousness
Child terms with annotated genes: Brain Death (6); Post-Head Injury Coma (1)
Evidence codes: EXP inferred from experiment; IAGP association of genotype and phenotype

Genes annotated directly (6):
- GCG (glucagon): EXP from CTD PMID:10464538
- TSHB (thyroid stimulating hormone subunit beta): EXP from CTD PMID:24729111
- CPS1 (carbamoyl-phosphate synthase 1): EXP from CTD PMID:8438805
- CYP2D6 (cytochrome P450 family 2 subfamily D member 6 (gene/pseudogene)): EXP from CTD PMID:18359183
- OXT (oxytocin/neurophysin I prepropeptide): EXP from CTD PMID:19397503
- CACNA1E (calcium voltage-gated channel subunit alpha1 E): IAGP from ClinVar PMID:28492532

Further genes annotated to more specific terms (7):
- HMOX1 (heme oxygenase 1)
- ICAM1 (intercellular adhesion molecule 1)
- INHBB (inhibin subunit beta B)
- ITGAM (integrin subunit alpha M)
- MAP2K4 (mitogen-activated protein kinase kinase 4)
- MAP2K6 (mitogen-activated protein kinase kinase 6)
- TRH (thyrotropin releasing hormone)
